PD217918
Homo sapiens, Probes & Drugs

Targets (4):
- FYN (FYN proto-oncogene, Src family tyrosine kinase): biochemical pActivity 6.82
- AKR1B1 (aldo-keto reductase family 1 member B): biochemical pActivity 4.68
- LCK (LCK proto-oncogene, Src family tyrosine kinase): biochemical pActivity 7.46
- GRB2 (growth factor receptor bound protein 2): biochemical pActivity 4.95
